# UGCCCUC

Organism: Gallus gallus
Source: miEAA, miRBase Seed family mature

microRNAs (1):
gga-miR-12227-3p
